Relations of Homo sapiens H2AC14 in MSigDB transcription factor motif sets, through Pathway Commons

H2AC14 has its expression controlled by POU2F1.